mmu-miR-511-5p
Mus musculus, DIANA-TarBase v9

Targets supported by HITS-CLIP (98):
Pid1, Inppl1, Dhx9, Irf2bp2, Cttnbp2nl, Nipbl, H1f3, Fnip2, Lrp1, Slc25a3, Ndel1, Clic1, Ctss, Tmcc1, Ttl, Rybp, Smc4, Hspa5, Inpp5d, Nptn, Dgkd, Ctsc, Diaph1, Gnai2, Srrm2,
Brf2, Cblb, Smarca4, Prpf38b, Me2, Trp53inp2, Cabin1, Prep, Gm49368, Bicd2, Cep250, Sec24a, Tm6sf1, Erbin, Peak1, Kdm7a, Klf6, Bltp3b, Cd53, Mtmr6, Jmjd1c, Grk5, Usp25, Ap3m1, Ahnak,
Tmod3, Cited2, Eed, Rufy3, P2rx4, Inpp4b, Mgat4a, Pnisr, Wtap, Ptprj, Kmt2d, Myo1e, Hyou1, Bcar3, Psmc5, Trrap, Yipf1, Rnf213, Tyrobp, Dennd6a, Fcho2, Edem1, Cltc, Wrn, Herc2,
Srrm1, Tkt, Usp7, Prkcb, Nufip2, Pten, Pprc1, Galnt2, Apc, Slk, Birc6, Ccnl1, Kif13a, Heatr5a, Coro1c, Iqgap1, Thoc2, Supt16, Wnk1, Arfgef2, Alcam, Pdap1, Ccne2
